# regulation of zinc ion transport (GO:0071579)

Organism: Homo sapiens
Source: miEAA, GO Annotations indirect mature

microRNAs (43):
hsa-miR-15b-3p, hsa-miR-199a-3p, hsa-miR-4722-5p, hsa-miR-196a-5p, hsa-miR-203b-3p, hsa-miR-664b-3p, hsa-miR-4524a-5p, hsa-miR-4524b-5p, hsa-miR-4761-5p, hsa-miR-6806-5p, hsa-miR-423-3p, hsa-miR-7160-5p, hsa-miR-1250-3p, hsa-miR-382-3p, hsa-miR-199b-3p, hsa-miR-6893-5p, hsa-miR-4768-3p, hsa-miR-579-3p, hsa-miR-940, hsa-miR-6771-5p, hsa-miR-665, hsa-let-7d-5p, hsa-miR-153-5p, hsa-miR-3679-3p, hsa-miR-4742-3p,
hsa-miR-1827, hsa-miR-4649-3p, hsa-miR-3929, hsa-miR-142-3p, hsa-miR-6808-5p, hsa-miR-4478, hsa-miR-3129-5p, hsa-miR-6884-5p, hsa-miR-485-5p, hsa-miR-6746-5p, hsa-miR-7158-3p, hsa-miR-196b-5p, hsa-miR-4680-5p, hsa-miR-4280, hsa-miR-4999-5p, hsa-miR-4446-5p, hsa-miR-374b-3p, hsa-miR-2355-5p
